Human papillomavirus 113 E2 protein (gene: E2)
Homo sapiens, Enrichr library Virus-Host PPI P-HIPSTer 2020

Set type: human proteins that interact, or are predicted to interact, with a virus or viral protein
Resource: http://phipster.org/

Genes (45):
- APP (amyloid beta precursor protein)
- ARHGEF4 (Rho guanine nucleotide exchange factor 4)
- ATM (ATM serine/threonine kinase)
- B2M (beta-2-microglobulin)
- BAG3 (BAG cochaperone 3)
- BRCA1 (BRCA1 DNA repair associated)
- BRD4 (bromodomain containing 4)
- BRDT (bromodomain testis associated)
- CDK2 (cyclin dependent kinase 2)
- CSNK2A1 (casein kinase 2 alpha 1)
- CTNNB1 (catenin beta 1)
- ELAVL1 (ELAV like RNA binding protein 1)
- ELAVL2 (ELAV like RNA binding protein 2)
- ESR1 (estrogen receptor 1)
- FN1 (fibronectin 1)
- GABARAP (GABA type A receptor-associated protein)
- GRB2 (growth factor receptor bound protein 2)
- GSK3B (glycogen synthase kinase 3 beta)
- HNRNPA0 (heterogeneous nuclear ribonucleoprotein A0)
- HNRNPA2B1 (heterogeneous nuclear ribonucleoprotein A2/B1)
- HNRNPA3 (heterogeneous nuclear ribonucleoprotein A3)
- HNRNPR (heterogeneous nuclear ribonucleoprotein R)
- HSP90AA1 (heat shock protein 90 alpha family class A member 1)
- ITGA4 (integrin subunit alpha 4)
- LRRK2 (leucine rich repeat kinase 2)
- NPM1 (nucleophosmin 1)
- NUCLEOLIN (nucleolin multifunctional protein)
- PFAS (phosphoribosylformylglycinamidine synthase)
- RPL23 (ribosomal protein L23)
- SFN (stratifin)
- SRC (SRC proto-oncogene, non-receptor tyrosine kinase)
- SRSF3 (serine and arginine rich splicing factor 3)
- STAT1 (signal transducer and activator of transcription 1)
- STAT3 (signal transducer and activator of transcription 3)
- TRIB3 (tribbles pseudokinase 3)
- TRIM28 (tripartite motif containing 28)
- TTN (titin)
- UBD (ubiquitin like modifier D)
- VCAM1 (vascular cell adhesion molecule 1)
- YWHAB (tyrosine 3-monooxygenase/tryptophan 5-monooxygenase activation protein beta)
- YWHAE (tyrosine 3-monooxygenase/tryptophan 5-monooxygenase activation protein epsilon)
- YWHAG (tyrosine 3-monooxygenase/tryptophan 5-monooxygenase activation protein gamma)
- YWHAH (tyrosine 3-monooxygenase/tryptophan 5-monooxygenase activation protein eta)
- YWHAQ (tyrosine 3-monooxygenase/tryptophan 5-monooxygenase activation protein theta)
- YWHAZ (tyrosine 3-monooxygenase/tryptophan 5-monooxygenase activation protein zeta)
